GO term: glucosidase II complex
Species: Candida albicans SC5314
Database: Gene Ontology annotations
Description: A heterodimeric complex that catalyzes the trimming of glucose residues from N-linked core glycans on newly synthesized glycoproteins.
Identifier: GO:0017177
Parent terms: is a endoplasmic reticulum protein-containing complex; is a glucosidase complex
Aspect: cellular component
Evidence codes: IBA biological aspect of ancestor

Genes annotated directly (2):
- CAALFM_CR00690CA (uncharacterized protein): part of, IBA
- ROT2 (glucan 1,3-alpha-glucosidase ROT2): part of, IBA
